Organism: Caenorhabditis elegans
Source: WormEnrichr library Coexpression Predicted GO Biological Process 2018
Set type: genes predicted for the term from their co-expression with genes already linked to it

Genes (200):
twk-48 dop-5 cat-1 cdka-1 unc-80 snt-7 nlp-14 ser-7 unc-43 unc-10 twk-43 egl-2 F09G8.5 ins-3 gcy-18 lgc-36 tag-180 deg-3 glc-3 ccb-1 unc-103 snt-4 tbc-8 slo-2 che-11
snn-1 rab-3 aex-3 acr-12 unc-14 tbc-16 lgc-56 cka-2 ckr-2 ckk-1 unc-17 acr-23 mec-12 jnk-1 ncx-4 syd-1 nmr-1 ida-1 mec-10 mgl-3 gnrr-4 snt-1 cle-1 bbs-8 capa-1
cpna-5 klu-1 unc-4 amt-3 sem-4 madd-4 flp-1 egl-36 scd-2 cpna-4 exp-1 flp-8 nca-2 egl-23 bug-1 trp-1 npr-3 rimb-1 acy-2 tmc-1 pde-4 des-2 egl-47 flp-12 kin-29
avr-14 srh-130 cup-4 gar-1 lgc-4 lgc-57 mcp-1 rab-37 mec-17 tyra-2 mec-7 clip-1 dop-3 lgc-12 mod-1 sad-1 npr-26 rga-6 unc-79 mec-4 unc-18 Y57G11C.22 npr-28 daf-7 pdfr-1
dat-1 acr-9 ift-139 lgc-38 rgs-3 sbt-1 gbb-2 lgc-58 plc-1 marc-5 kvs-1 unc-30 aex-2 ptl-1 gsa-1 cho-1 tbc-18 inpp-1 acy-1 ncx-5 osm-5 F43C9.2 sng-1 daf-37 unc-25
nlp-1 tyra-3 cdkl-1 lron-14 unc-41 lgc-39 mec-9 lgc-26 acr-2 unc-36 cal-4 ins-6 mec-2 egl-21 sol-1 gcy-8 unc-9 F21D12.3 daf-38 irk-1 gar-2 srh-268 osm-1 lgc-41 tig-2
ubc-17 ser-2 acr-14 lite-1 sra-12 glr-1 pde-1 srbc-66 unc-58 unc-8 dhhc-11 npr-27 glr-5 F26E4.3 mec-18 flp-9 cha-1 abts-3 unc-77 ZK470.1 F10E7.9 unc-104 mps-1 che-12 odr-2
twk-17 trk-1 lgc-46 qui-1 snet-1 gly-12 cmk-1 unc-86 unc-122 unc-2 kin-1 unc-47 mec-1 srd-28 mec-3 lim-4 unc-13 npr-18 gcy-32 dop-1 rbf-1 cab-1 lgc-24 npr-16 dop-2

Gene set: positive regulation of mechanosensory behavior (GO:1905792)
